water transmembrane transporter activity
Homo sapiens, Harmonizome dataset GO Molecular Function Annotations 2025

Enables the directed movement of water (H2O) from one side of a membrane to the other. (Gene Ontology, GO_0005372)

Link: http://amigo.geneontology.org/amigo/term/GO:0005372
Set type: molecular function
Association: gene-molecular function associations from curated gene annotations
Measurement: association by literature curation

Genes (16):
- MIPEP (mitochondrial intermediate peptidase)
- AQP8 (aquaporin 8)
- SLC4A11 (solute carrier family 4 member 11)
- AQP7 (aquaporin 7)
- AQP9 (aquaporin 9)
- AQP2 (aquaporin 2)
- SLC5A1 (solute carrier family 5 member 1)
- AQP5 (aquaporin 5)
- MINDY4 (MINDY lysine 48 deubiquitinase 4)
- AQP3 (aquaporin 3 (Gill blood group))
- DAAM2-AS1 (DAAM2 antisense RNA 1)
- AQP10 (aquaporin 10)
- AQP11 (aquaporin 11)
- AQP4 (aquaporin 4)
- PDPN (podoplanin)
- AQP6 (aquaporin 6)
